Organism: Homo sapiens
Source: Comparative Toxicogenomics Database

Marker or mechanism genes (83):
- ABCG5 (ATP binding cassette subfamily G member 5): PMID 11099417, 11138003
- ABCG8 (ATP binding cassette subfamily G member 8): PMID 11099417
- ABO (ABO, alpha 1-3-N-acetylgalactosaminyltransferase and alpha 1-3-galactosyltransferase): PMID 21378990
- ACE (angiotensin I converting enzyme): PMID 14989558
- ADAMTS7 (ADAM metallopeptidase with thrombospondin type 1 motif 7): PMID 21378990
- ADTRP (androgen dependent TFPI regulating protein): PMID 21378986
- ANGPTL4 (angiopoietin like 4): PMID 27135400
- ANKS1A (ankyrin repeat and sterile alpha motif domain containing 1A): PMID 21378990
- APCS (amyloid P component, serum): PMID 12714198
- APOA1 (apolipoprotein A1): PMID 27135400
- APOA5 (apolipoprotein A5): PMID 24097064
- APOC3 (apolipoprotein C3): PMID 24097064
- ATP2B1 (ATPase plasma membrane Ca2+ transporting 1): PMID 22751097
- CARF (calcium responsive transcription factor): PMID 34961328
- CCL2 (C-C motif chemokine ligand 2): PMID 11500196, 16934270
- CD40LG (CD40 ligand): PMID 16368305
- CDKN2B (cyclin dependent kinase inhibitor 2B): PMID 23104008, 34961328
- CELSR2 (cadherin EGF LAG seven-pass G-type receptor 2): PMID 34961328
- CRP (C-reactive protein): PMID 24868163
- CXCL12 (C-X-C motif chemokine ligand 12): PMID 21378990
- DDAH2 (DDAH family member 2, ADMA-independent): PMID 17267746
- ESR1 (estrogen receptor 1): PMID 20559769, 9396482
- ESR2 (estrogen receptor 2): PMID 20559769
- FES (FES proto-oncogene, tyrosine kinase): PMID 34961328
- FURIN (furin, paired basic amino acid cleaving enzyme): PMID 34961328
- GDF15 (growth differentiation factor 15): PMID 20855664
- GFOD1 (Gfo/Idh/MocA-like oxidoreductase domain containing 1): PMID 34961328
- GGCX (gamma-glutamyl carboxylase): PMID 34961328
- GNB3 (G protein subunit beta 3): PMID 16141801
- GUCY1A1 (guanylate cyclase 1 soluble subunit alpha 1): PMID 22751097
- HECTD4 (HECT domain E3 ubiquitin protein ligase 4): PMID 22751097
- HHIPL1 (HHIP like 1): PMID 21378990
- HMOX1 (heme oxygenase 1): PMID 12136229
- ICA1L (islet cell autoantigen 1 like): PMID 34961328
- IRAK1 (interleukin 1 receptor associated kinase 1): PMID 20524934
- IRS1 (insulin receptor substrate 1): PMID 10591678
- JCAD (junctional cadherin 5 associated): PMID 21378988, 34961328
- KCNE2 (potassium voltage-gated channel subfamily E regulatory subunit 2): PMID 34961328
- KL (klotho): PMID 12669274
- LDLR (low density lipoprotein receptor): PMID 21378990, 27135400
- LIPA (lipase A, lysosomal acid type): PMID 21378988, 34961328, 35590109
- LMOD1 (leiomodin 1): PMID 28530674
- LPA (lipoprotein(a)): PMID 20435227, 21378990
- LTA (lymphotoxin alpha): PMID 15266304
- MAT2A (methionine adenosyltransferase 2A): PMID 34961328
- MIA3 (MIA SH3 domain ER export factor 3): PMID 21378990, 34961328
- MIR146A (microRNA 146a): PMID 20524934
- MIR146B (microRNA 146b): PMID 20524934
- MMP3 (matrix metallopeptidase 3): PMID 8662692
- MRAS (muscle RAS oncogene homolog): PMID 21378990, 35590109
- MRPS6 (mitochondrial ribosomal protein S6): PMID 21378990, 34961328
- NAT2 (N-acetyltransferase 2): PMID 21572414
- NBEAL1 (neurobeachin like 1): PMID 34961328
- NOS3 (nitric oxide synthase 3): PMID 10510054, 14989558, 17267746, 19696404
- NPPB (natriuretic peptide B): PMID 18022110
- PAPPA (pappalysin 1): PMID 11586954
- PCSK9 (proprotein convertase subtilisin/kexin type 9): PMID 21378990, 27135400
- PDGFD (platelet derived growth factor D): PMID 21378988, 34961328
- PECAM1 (platelet and endothelial cell adhesion molecule 1): PMID 28530674
- PHACTR1 (phosphatase and actin regulator 1): PMID 21378990, 22751097, 26098115, 34961328
- PLPP3 (phospholipid phosphatase 3): PMID 21378990
- PON1 (paraoxonase 1): PMID 21629682, 8675673, 9215303
- PRDM16 (PR/SET domain 16): PMID 35590109
- PROCR (protein C receptor): PMID 28530674
- PSRC1 (proline and serine rich coiled-coil 1): PMID 34961328
- PTGS2 (prostaglandin-endoperoxide synthase 2): PMID 14642682
- SARS1 (seryl-tRNA synthetase 1): PMID 34961328
- SH2B3 (SH2B adaptor protein 3): PMID 21378990
- SLC5A3 (solute carrier family 5 member 3): PMID 34961328
- SORT1 (sortilin 1): PMID 21378990, 34961328
- TBC1D7 (TBC1 domain family member 7): PMID 34961328
- TBX2 (T-box transcription factor 2): PMID 35590109
- TCF21 (transcription factor 21): PMID 21378990, 22751097
- TERT (telomerase reverse transcriptase): PMID 16890917
- TLR4 (toll like receptor 4): PMID 20524934
- TRAF6 (TNF receptor associated factor 6): PMID 20524934
- TRIB1 (tribbles pseudokinase 1): PMID 24097064
- TWIST1 (twist family bHLH transcription factor 1): PMID 34961328
- VAMP5 (vesicle associated membrane protein 5): PMID 34961328
- VAMP8 (vesicle associated membrane protein 8): PMID 34961328
- VEGFA (vascular endothelial growth factor A): PMID 14668888, 15937083
- WDR12 (WD repeat domain 12): PMID 21378990
- ZC3HC1 (zinc finger C3HC-type containing 1): PMID 21378990

Therapeutic target genes (3):
- VEGFA (vascular endothelial growth factor A): PMID 14668888, 15937083
- PON1 (paraoxonase 1): PMID 21629682, 8675673, 9215303
- EPO (erythropoietin): PMID 25245553

Disease: Coronary Artery Disease
Identifier: MESH:D003324
